Organism: Xenopus laevis
Source: Alliance of Genome Resources disease annotations
Evidence codes: IEA electronic annotation

Associated genes (6):
- fdps.L (farnesyl diphosphate synthase L homeolog): implicated via orthology, IEA based on FDPS (Hsa)
- fdps.S (farnesyl diphosphate synthase S homeolog): implicated via orthology, IEA based on FDPS (Hsa)
- mvd.L (mevalonate diphosphate decarboxylase L homeolog): implicated via orthology, IEA based on MVD (Hsa)
- mvk.L (mevalonate kinase L homeolog): implicated via orthology, IEA based on MVK (Hsa)
- slc17a9.L (solute carrier family 17 member 9 L homeolog): implicated via orthology, IEA based on SLC17A9 (Hsa)
- slc17a9.S (solute carrier family 17 member 9 S homeolog): implicated via orthology, IEA based on SLC17A9 (Hsa)

Disease: porokeratosis
A heritable disorder of faulty keratinization characterized by the proliferation of abnormal clones of KERATINOCYTES and lesions showing varying atrophic patches surrounded by an elevated, keratotic border. These keratotic lesions can progress to overt cutaneous neoplasm. Several clinical variants are recognized, including porokeratosis of Mibelli, linear porokeratosis, disseminated superficial actinic porokeratosis, palmoplantar porokeratosis, and punctate porokeratosis.
Identifier: DOID:3805
Synonyms: disseminated superficial actinic porokeratosis; linear porokeratosis; palmoplantar porokeratosis; punctate porokeratosis
Parent terms: is a keratosis; is a Genetic Skin Diseases
